Organism: Mus musculus
Source: Alliance of Genome Resources disease annotations
Evidence codes: IEA electronic annotation

Associated genes (20):
- Cyp1a1 (cytochrome P450, family 1, subfamily a, polypeptide 1): implicated via orthology, IEA based on CYP1A1 (Hsa)
- H2-D1 (histocompatibility 2, D region locus 1): implicated via orthology, IEA based on HLA-B (Hsa)
- H2-K1 (histocompatibility 2, K1, K region): implicated via orthology, IEA based on HLA-B (Hsa)
- H2-L (histocompatibility 2, D region locus L): implicated via orthology, IEA based on HLA-B (Hsa)
- H2-M10.1 (histocompatibility 2, M region locus 10.1): implicated via orthology, IEA based on HLA-B (Hsa)
- H2-M10.2 (histocompatibility 2, M region locus 10.2): implicated via orthology, IEA based on HLA-B (Hsa)
- H2-M10.4 (histocompatibility 2, M region locus 10.4): implicated via orthology, IEA based on HLA-B (Hsa)
- H2-M2 (histocompatibility 2, M region locus 2): implicated via orthology, IEA based on HLA-B (Hsa)
- H2-M3 (histocompatibility 2, M region locus 3): implicated via orthology, IEA based on HLA-B (Hsa)
- H2-Q1 (histocompatibility 2, Q region locus 1): implicated via orthology, IEA based on HLA-B (Hsa)
- H2-Q10 (histocompatibility 2, Q region locus 10): implicated via orthology, IEA based on HLA-B (Hsa)
- H2-Q2 (histocompatibility 2, Q region locus 2): implicated via orthology, IEA based on HLA-B (Hsa)
- H2-Q4 (histocompatibility 2, Q region locus 4): implicated via orthology, IEA based on HLA-B (Hsa)
- H2-Q6 (histocompatibility 2, Q region locus 6): implicated via orthology, IEA based on HLA-B (Hsa)
- H2-Q7 (histocompatibility 2, Q region locus 7): implicated via orthology, IEA based on HLA-B (Hsa)
- H2-Q8 (histocompatibility 2, Q region locus 8): implicated via orthology, IEA based on HLA-B (Hsa)
- H2-T23 (histocompatibility 2, T region locus 23): implicated via orthology, IEA based on HLA-B (Hsa)
- Sod2 (superoxide dismutase 2, mitochondrial): implicated via orthology, IEA based on SOD2 (Hsa)
- Tap1 (transporter 1, ATP-binding cassette, sub-family B (MDR/TAP)): implicated via orthology, IEA based on TAP1 (Hsa)
- Tap2 (transporter 2, ATP-binding cassette, sub-family B (MDR/TAP)): implicated via orthology, IEA based on TAP2 (Hsa)

Disease: reactive arthritis
An arthritis that is an autoimmune disease which develops due to an infection located elsewhere in the body.
Identifier: DOID:6196
Synonyms: Fiessinger Leroy Reiter syndrome; post-bacterial arthropathy; postdysenteric arthropathy; Post Infectious Arthritis; Postinfectious Arthritis; Reiter's Disease
Parent terms: is a autoimmune disease of musculoskeletal system; is a spondyloarthropathy; is a primary immunodeficiency disease; is a septic arthritis
